# oxidoreductase activity, acting on single donors with incorporation of molecular oxygen

Organism: Candida albicans SC5314
Source: Gene Ontology annotations
Aspect: molecular function
Evidence codes: IEA electronic annotation

Catalysis of an oxidation-reduction (redox) reaction in which hydrogen or electrons are transferred from one donor, and molecular oxygen is incorporated into a donor.

Genes annotated directly (1):
- CAALFM_C701150WA (uncharacterized protein): enables, IEA

Further genes annotated to more specific terms (9):
- CAALFM_C111100WA (acireductone dioxygenase (Ni2+-requiring))
- CAALFM_C206350CA (uncharacterized protein)
- CAALFM_C207250CA (uncharacterized protein)
- CAALFM_C500800CA (dioxygenase)
- CAALFM_C504120CA (uncharacterized protein)
- CAALFM_C703780CA (putative nitronate monooxygenase)
- CAALFM_CR05440WA (3-hydroxyanthranilate 3,4-dioxygenase)
- CDG1 (Cdg1p)
- HQD2

Identifier: GO:0016701
Parent terms: is a oxidoreductase activity
Child terms with annotated genes: oxidoreductase activity, acting on single donors with incorporation of molecular oxygen, incorporation of two atoms of oxygen (7); oxidoreductase activity, acting on single donors with incorporation of molecular oxygen, incorporation of one atom of oxygen (internal monooxygenases or internal mixed function oxidases) (1); inositol oxygenase activity (1)
